threonine synthase activity
Mus musculus, Gene Ontology annotations

Catalysis of the reaction: O-phospho-L-homoserine + H2O = L-threonine + phosphate.

Identifier: GO:0004795
Parent terms: is a carbon-oxygen lyase activity, acting on phosphates
Aspect: molecular function
Evidence codes: IBA biological aspect of ancestor

Shown not to apply (1):
- Thnsl2 (threonine synthase-like 2 (bacterial)): enables, IBA
